microRNA set: chr1 142775297 142822169
Species: Sus scrofa
Database: miEAA, miRBase Cluster precursor

microRNAs (2):
ssc-mir-2366-1, ssc-mir-2366-2
